Set: PMC5962337 F1
Species: Homo sapiens
Database: Enrichr library PFOCR Pathways 2023
Study: PMC5962337
Set type: genes read from a pathway figure of a published paper
Resource: https://pfocr.wikipathways.org/

Genes (10):
ATOX1, ATP7A, ATP7B, CCS, COX11, COX17, COX19, CP, SCO2, SOD3
